pyruvate fermentation
Candida tropicalis MYA-3404, Gene Ontology annotations

The fermentation process resulting in the oxygen-independent conversion of pyruvate to reduced end products (e.g., lactate, ethanol, and acetate), accompanied by the concomitant oxidation of NADH to NAD.

Identifier: GO:0019660
Parent terms: is a fermentation; is a pyruvate catabolic process
Child terms with annotated genes: pyruvate fermentation to lactate (1)
Aspect: biological process
Evidence codes: IEA electronic annotation

Genes annotated directly (1):
- HGT4 (glucose sensor): acts upstream of or within, IEA

Further genes annotated to more specific terms (1):
CTRG_01907
